LS411N LARGE INTESTINE TenPx09
Homo sapiens, Enrichr library CCLE Proteomics 2020

Set type: proteins with high abundance in a cell line or tissue by mass spectrometry
Resource: https://portals.broadinstitute.org/ccle

Genes (332):
PEX5, ZNF669, CDHR5, SERPINB1, RPS3, SUPV3L1, LIPG, SLC44A3, SPATA13, RAD51, CHURC1-FNTB, PAQR4, SWI5, FAM133B, FOXA2, CYP3A5, CADPS, TBPL1, CKAP2, TEX10, ASTE1, CHEK2, MTMR12, DPH1, ZNF445,
PAX7, TRDMT1, RAPGEF2, ARHGEF3, FAM133A, RNF6, SKI, QTRT2, DECR2, SP8, GRAMD1C, OMA1, CEMIP, GMDS, ABHD15, EIF4A2, MAP2K5, PDCD6, WDR13, CLTCL1, SYNPO2L, GLS2, UMPS, NLRP10, MAGEB1,
DNAH11, SLC12A2, TBC1D15, PSAT1, MKRN3, SMAGP, UBE2D4, FGGY, CCL20, CYP3A4, HGF, SRD5A1, ERN2, HASPIN, SP140L, F13A1, CMTR2, SEC24B, MAPKAP1, UGT2B4, FOLH1, AGO4, ABCD3, SPR, NIPSNAP2,
PPARG, ITIH2, GPM6A, CFAP58, GRTP1, API5, RPS6KA2, PHB1, PIMREG, DNM1L, FBXO4, MED23, SEMA5B, CSNK1G2, TOMM5, MMP13, EIF4G2, ZKSCAN1, LDOC1, POSTN, TWNK, DOP1B, HPRT1, SERPINC1, ARHGAP19,
EIF4E, USH1C, ELAC2, IPO8, C2orf72, SETBP1, LRBA, SH3BGRL2, DPH7, EFHB, IQCB1, CYP20A1, FUT4, HPSE, AADAT, PRSS21, ALDH16A1, RPS20, CISD1, SNRK, EXOC6, SLC25A15, FZD8, PM20D2, RPS5,
RNPEP, TRANK1, RTTN, ST6GAL1, SLC12A8, HBD, JRK, RSAD2, C2CD5, JMY, RGMB, CCNY, TOP3A, FIBP, TNPO3, SMOC2, NHEJ1, GAK, ARCN1, DDC, TRAF5, BRD9, STK38L, KAT5, ZIC2,
ZNF28, DNHD1, PLEKHB1, RPS4X, PDILT, TNIP3, MUC2, RPS17, EEF2KMT, PCBD2, APOM, PGM5, MDFIC, NRK, PLA2G2A, SESN2, KLHL42, BDH1, RPL23, PHB2, ISOC1, RESF1, DNAJC19, SINHCAF, PRSS3,
ELOVL7, OTUD3, C9orf72, MIEF1, ARF5, EPHA8, MTRES1, RAD51D, RELN, FCGBP, ADCK1, GPX3, PRMT9, CEP83, MON1A, PRR5, SMC3, SACK1F, GNPAT, FABP6, CLDN2, PEX7, BUD31, M6PR, STXBP6,
MTFMT, SPINK5, TRMU, C15orf61, TSR1, XPO4, EGFL7, RNF128, PUS1, PUS7, RTCA, RPAIN, KIF27, ASMTL, ETS2, DKC1, APEX1, TSPAN5, LDHB, GIPC2, FN3K, NEIL2, ESD, STYK1, STYXL2,
STK39, AGO3, VTN, ZNF616, TGDS, RPS7, DIS3L, MYH4, TP53RK, MTOR, KLK10, THNSL1, RNF150, DBR1, SLC66A2, RPS6, SH3BGR, RARRES1, COX15, NALCN, RPL11, ITPKA, TXNRD3, GJB2, PGM2,
IGHG3, DENND4C, TOE1, BMP1, CNOT7, NT5C3B, SMIM20, KLK6, ADAM28, SLC5A1, APOO, TMEM231, CNOT11, PLK2, BCL2L11, ANKRD24, DCAF16, SMTNL1, MPC1, FRMPD3, DERA, MAPK8, MGAT5, PRICKLE3, TUBE1,
KPNA3, TMOD2, EFL1, FAN1, TST, TRNT1, EPHB3, VWA2, PCBD1, DUS1L, SMYD1, SIGMAR1, HAUS5, TBC1D1, TESC, TMEM70, ARHGAP12, ACOT11, ATG5, PRSS2, SERPING1, CAMK2D, MTHFS, FERMT1, COLGALT2,
IQGAP2, LRCH1, GEMIN4, CYSTM1, RIMS1, ECE2, TIGD1, ABCB10, ANKS4B, FHIP2B, KALRN, BCDIN3D, UPF2, NOP2, CCNL2, AGFG2, ENTPD4, LNX1, EEF1AKMT2, SEMA3D, DBP, TM2D1, R3HDM4, TMCO4, CASP6,
FEN1, GSTT1, TSPAN3, EEFSEC, TOB2, PAN2, OXCT1
